Disease: renal hypomagnesemia 6
Species: Xenopus laevis
Database: Alliance of Genome Resources disease annotations
Description: A hypomagnesemia characterized by autosomal dominant inheritance of severely lowered serum magnesium levels without other electrolyte disturbances or abnormalities in urinary magnesium excretion that has material basis in heterozygous mutation in the CNNM2 gene on chromosome 10q24.
Identifier: DOID:0060884
Synonyms: HOMG6
Parent terms: is a primary hypomagnesemia; is a renal tubular transport disease
Evidence codes: IEA electronic annotation

Associated genes (2):
- cnnm2.S (cyclin and CBS domain divalent metal cation transport mediator 2 homeolog S): implicated via orthology, IEA based on CNNM2 (Hsa)
- cnnm2.L (cyclin and CBS domain divalent metal cation transport mediator 2 L homeolog): implicated via orthology, IEA based on CNNM2 (Hsa)
